# body constriction

Organism: Caenorhabditis elegans
Source: WormBase phenotype annotations

Animals contain body regions that are more narrow or drawn together than adjacent body regions.

Genes whose perturbation gives this phenotype (8):
- imp-2 (Intramembrane protease 2): (RNAi) WBPaper00024460
- spon-1 (Spondin-1): (allele) WBPaper00032007
- qua-1 (Protein qua-1): (allele) WBPaper00027129
- glf-1 (Amine oxidase domain-containing protein): (allele) WBPaper00035194
- 21ur-8828 (ncRNA): (allele) WBPaper00035194
- cuti-1 (Protein cuti-1): (RNAi) WBPaper00033062
- lrp-1 (Low-density lipoprotein receptor-related protein): (RNAi) WBPaper00024460
- 21ur-15611 (ncRNA): (allele) WBPaper00035194

Further genes annotated to more specific terms (1):
- lon-1 (Protein lon-1;SCP domain-containing protein)

Identifier: WBPhenotype:0000212
Parent terms: is a body morphology variant
Child terms with annotated genes: occurences of decapitation (1)
